Gene list: ZSCAN5B human tf ARCHS4 coexpression
Species: Homo sapiens
Database: Enrichr library ARCHS4 TFs Coexp
Set type: genes whose expression correlates most with the named gene across public RNA-seq samples
Resource: http://amp.pharm.mssm.edu/archs4

Genes (299):
RFPL4A, PRAMEF25, NAALADL2, RP11-24B13.2, EOLA2, PRAMEF4, NUFIP1, EIF5, AC078899.3, YPEL2, AL022067.1, ZIM3, ABCC6P1, PKD1L3, GPATCH3, RP11-88I21.1, ZNF689, MED6, GIP, RPF1, TAS1R1, AURKC, TRIM43, CTB-25J19.1, PRAMEF9,
GFOD1, ZNF705G, AC008810.1, RNF4, ACTL8, MTCO1P42, FAM53C, RNF125, ZNF668, HNRNPCL2, VN2R19P, TAF5, ZNF296, ZNF705D, NUBPL, YRDC, AC136612.1, RRM2, RP5-928E24.4, RP11-347H15.5, HNRNPCL3, HNRNPCL1, MEIKIN, TEX13D, MKRN4P,
PRAMEF27, GPATCH4, NANOGNB, RSPH10B, DPPA5, CCDC178, AC004813.1, MAGEA12, OOEP, CCNA2, RHOXF2, ELOBP2, NFATC2IP, TSPYL6, H1-8, YY1, TAFA3, LHB, RNF11, TRIM60, LYPD4, AL135745.1, ZNF597, AC009060.1, CCNE1,
GDF9, AC133551.1, RHEBL1, UQCC4, MAPRE1, PRAMEF17, PRPF38A, BAK1, RP11-402P6.15, MED26, TBPL1, CCNA1, GEMIN8P4, TPRX2, C1DP2, SNAI1P1, ZNF830, RP13-492C18.2, ALG1L15P, FAM162B, ZSCAN4, IL17B, AC109486.1, AMD1, PRAMEF5,
FKBPL, HSF2BP, TAF4B, ZP4, RP11-341D18.2, VCX3A, RP11-257K9.8, H1-7, NOC2LP2, EIF4E1B, TRIM51BP, MAGEA2, BZW1P2, AC026248.1, EIF4A3, HHLA2, HYLS1, RBMY1J, FBXO5, CUL2, SNAI1, PRAMEF8, NRBF2, ULK2, ZNF735,
RP11-1137G4.4, PRAMEF26, POLR1G, SIAH1, WDR45, ARGFX, AC012512.1, TPRX1, TRIM75, AC017081.3, METTL21A, ORC6, CLP1, DPPA2, ATP5PBP7, PRAMEF12, TOR1B, ZNF394, AC226119.4, RP3-454G6.2, GINS3, C12orf43, PRAMEF18, PRAMEF22, DNAJC15,
RP11-20I20.1, ZSCAN5C, ARL4D, DUXB, TOPAZ1, DCLRE1B, LARP1B, SPMIP9, AKAP8, ZNF736P9Y, SSX2B, PRAMEF20, TEX19, PABPN1L, MFAP1, MBD3L3, USP7, KHDC1, SSX6P, OOSP2, GTF2F2, UTP3, ZNF534, ESS2, RNF113A,
ZNF728, MAGEB3, DUXA, MFSD2A, PTGR3, MAGEA6, MSRA, PRAMEF1, PRSS58, SSX2, PRAMEF15, ATG5, B3GNT7, RP11-544M22.13, TCF24, CCNB1, RP11-432M8.17, DLEU7, FRAT2, SERTAD1, RP11-402P6.12, ZNF479, RP11-561N12.2, TMEM92, CFAP58,
EID3, RHOXF2B, HDGFL1, POLE3, MLNR, SPATA2, FOXR1, MT-ND1, DDI2, NAA11, TIMM8A, ALPG, HNRNPCL4, RP11-409C19.2, FAM151A, TP53TG3D, BECN2, KHDC1L, TPTE, AC073333.1, PRAMEF11, AC009022.1, KHDC1P1, DUSP18, FKBP6,
AC017081.1, KLHL11, PRAMEF6, SOX15, RPSAP3, ATG14, ELOF1, FMR1NB, RBMY1A1, ATP1B3P1, ATG101, CDR2, CENPA, ABCF2, ZNF679, SSX4, RP11-1217F2.22, DPPA3, CXorf49, RFPL2, RPS13, OR8G5, SLC35E4, CXorf49B, KLF5,
DBR1, BTN1A1, CPEB1, BRDT, RP11-154D6.2, SLC6A5, MAJIN, ZNF716, NGDN, TRIM61, ATG3, SNAPC2, KHDC3L, SSX4B, ZAR1, ZNF723, ZNF581, LEUTX, OR51B5, DPPA3P2, CCNQ, AC005682.6, RP11-265D19.6, RFPL4AL1, SERTAD3,
DPRX, GATA6, SNUPN, MBD3L2, TRIM53AP, NIP7, LYAR, SPMAP2, PDCL3, TOPORS, TGS1, BIK, RFPL1, ABCF1, RP11-554D14.4, NOL9, UBE2C, AL136097.1, DMRTB1, PRAMEF14, KLF17, ZNF280A, OVOL2, RFPL4B
